Organism: Mus musculus
Source: miEAA, GO Annotations indirect mature

microRNAs (11):
mmu-miR-126a-5p, mmu-miR-1912-3p, mmu-miR-344d-3p, mmu-miR-410-3p, mmu-miR-669o-3p, mmu-miR-669a-3-3p, mmu-miR-344e-3p, mmu-miR-210-3p, mmu-miR-425-5p, mmu-miR-669a-3p, mmu-miR-17-5p

microRNA set: mesenchymal smoothened signaling pathway involved in prostate gland development (GO:0060783)
